GO term: arginyl-tRNA aminoacylation
Species: Danio rerio
Database: Gene Ontology annotations
Description: The process of coupling arginine to arginyl-tRNA, catalyzed by arginyl-tRNA synthetase. The arginyl-tRNA synthetase is a class-I synthetase. The activated amino acid is transferred to the 2'-OH group of an alanine accetping tRNA. The 2'-O-aminoacyl-tRNA will ultimately migrate to the 3' position via transesterification.
Identifier: GO:0006420
Parent terms: is a tRNA aminoacylation for protein translation
Aspect: biological process
Evidence codes: IEA electronic annotation

Genes annotated directly (1):
- dalrd3 (DALR anticodon binding domain containing 3): involved in, IEA
